GO term: regulation of cytokine production involved in inflammatory response
Species: Rattus norvegicus
Database: Gene Ontology annotations
Description: Any process that modulates the frequency, rate or extent of cytokine production involved in inflammatory response.
Identifier: GO:1900015
Parent terms: is a regulation of cytokine production
Regulates: regulates cytokine production involved in inflammatory response
Child terms with annotated genes: negative regulation of cytokine production involved in inflammatory response (40); positive regulation of cytokine production involved in inflammatory response (33)
Aspect: biological process
Evidence codes: IDA direct assay; IEA electronic annotation; IMP mutant phenotype; ISO sequence orthology; ISS sequence or structural similarity

Genes annotated directly (11):
- Alox5 (arachidonate 5-lipoxygenase): involved in, ISS; ISO
- Appl1 (adaptor protein, phosphotyrosine interacting with PH domain and leucine zipper 1): involved in, IEA
- Appl2 (adaptor protein, phosphotyrosine interacting with PH domain and leucine zipper 2): involved in, IEA
- Bap1 (BRCA1 associated deubiquitinase 1): acts upstream of or within, ISO
- Lep (leptin): involved in, ISS; IEA; ISO
- Mapk14 (mitogen activated protein kinase 14): involved in, ISO
- Mir125a (microRNA 125a): involved in, IDA PMID:31490757
- Mir98 (microRNA 98): involved in, ISO
- Nos2 (nitric oxide synthase 2): involved in, ISS; ISO
- Per1 (period circadian regulator 1): involved in, IMP PMID:24447840
- Trem2 (triggering receptor expressed on myeloid cells 2): involved in, ISO

Further genes annotated to more specific terms (68):
Zc3h12a Mefv Stat3 Il17ra Sirpa Il1r2 Abcd2 Ticam1 Apod Mir146a Extl3 Gpsm3 Il17f Zfp36 Prkca Tlr4 Adcy7 Cuedc2 Ankrd42 Chid1 Ephb2 Ezh2 Pdcd4 Tnf Myd88
Mir324 Pla2g10 Hif1a Tarm1 Pycard Il17re Chrna7 Tlr6 Mapk9 Il17rc Mir26a1 Ikbkb Mir136 Abcd1 Mir675 Clec7a Cd74 Il17b F2 Cd6 Xbp1 Nfkb1 Jak2 Nfkbia Nod2
Macir Lilrb4 Hmox1 Kpna6 Il17a Mir93 Il6 Il17c Tlr3 Mir140 Nlrc3 Card9 Il17d Spink7 Pla2g3 Ppara Gbp5 Rela
